Organism: Homo sapiens
Source: ChEA3 tissue library, osteoblast
Content: genes co-expressed with the factor in samples of this tissue

Co-expressed genes (300):
ATL2, FUBP1, WDR75, CARD10, LANCL2, PPP6C, CDK17, HSF2, HNRNPK, MTA2, XPO5, GNL3, HSPA8, ZIK1, KIF2A, CDC23, PRPF3, HSP90AB1, DDX52, HMGN4, CDC27, MTF2, ARL6IP1, DDX47, QTRT2,
ZNF530, SFPQ, DHX15, EWSR1, PPP2CA, NAE1, PRPF40A, GLMN, DHRS11, NUP160, KDM6A, TBCE, REPS1, NOC3L, PHF6, CASS4, NPLOC4, SOX15, ZNF195, RBBP7, YTHDF2, SHLD3, CNOT7, GTF3C3, XRCC5,
DHX57, NIPSNAP2, PPP1CC, U2SURP, PSMD11, NOL11, PSMD6, UTP15, NDUFA10, MPHOSPH9, AAGAB, SRPK1, KDM1A, DIMT1, MCCC2, PSME4, PSMD1, NUP153, UBA2, CCDC117, ARPP19, LRPPRC, PPHLN1, POLR2B, LBR,
TTLL4, XRN2, TADA1, CCT2, TLCD4, ZW10, G2E3, HNRNPA2B1, SRSF3, NUP54, ZNF256, NUP98, SF3B3, TCP1, TCERG1, G3BP1, CNOT6, POC5, EPOP, NONO, KPNA2, CSE1L, CEP85, ARHGAP40, UBQLN1,
CAPRIN1, NUP107, PTCD3, FLNB, EMSY, NDC1, RBM22, KCNG3, DIPK1B, DDX20, PLCXD2, CDC5L, RBMX, CAMK2G, CGN, CTDSPL2, TDP1, TPX2, SLC25A17, FAM169A, STK26, TEX14BP, DDX39B, ARHGAP19, ASXL1,
USP10, FASTKD3, BEND7, COIL, MCIDAS, SACK1D, EIF2S1, RNF138, OTX1, SYNCRIP, DHX33, CNOT2, RBM12, CHD7, ODC1, EXOSC9, TEX10, NUDT21, PIK3AP1, VPS45, MTREX, NAA15, AQR, CPSF6, UIMC1,
VCP, INTS8, MYRF, NCBP1, KANSL2, ANAPC1, GLCE, ABCE1, CCDC85C, KIF23, DEPDC1B, ZGRF1, RP11-22B23.2, CTPS2, ECT2, CSNK2A2, CTNNAL1, CIAPIN1, CKMT1B, BUB1, IPO11, ZNF410, SMARCD1, MGAT5B, PRMT3,
GART, THOC1, NAA35, HSPA14, GTF3C4, CCT6A, XRCC6, TMPO, PSMC6, ILF2, POLR1B, FGFR4, HNRNPR, EIF4ENIF1, TOP6BL, GABRQ, SF3A3, KPNA1, ATP5F1A, CDK5RAP1, TDRKH, CKAP2, WRN, NOP2, SLC10A4,
ASPHD2, KRT18, MASTL, MDC1, TUBA1B, ZNF48, INPP5J, SFMBT1, TOP2A, GFM2, FASTKD2, SRSF2, WAPL, ZCCHC4, EFTUD2, WBP11, AIRE, DBNDD1, HSPD1, ZDHHC13, PUS7, PIP5K1A, YWHAQ, INTS14, NUCKS1,
CTSV, ABI3, MYCBP, FH, BORA, EDRF1, MTFR1, HDAC3, IPO5, KIF20A, HSP90AA1, ARFIP2, RASGRF1, SARS2, EMID1, DLGAP5, SYCP2L, UTP18, STMN3, C3orf38, PCCB, ARL5B, DNA2, NOLC1, CEP72,
TMCC3, NUP88, HDAC2, RPRML, NUP93, CEP97, MCPH1, RP11-599J14.2, IGFBPL1, XPO1, CNOT11, ETF1, MEIOB, SLITRK3, TSPAN33, GRIP1, KIF2C, RP11-551L14.8, SLC25A3, ECD, PPAT, ANAPC7, CHUK, MCTS2, BUB1B,
HMGN2, HYLS1, CEP57L1, NUP155, NFE2L3, UGCG, RBM27, TFAM, IL37, PPP2R5D, EXOSC10, KIF20B, GLO1, GTF3C2, DHFRP1, FAF1, DDX10, NUSAP1, ORC2, CDC42, RAD18, MYO5C, PSMD3, CCT3, RFWD3

Transcription factor: ZNF207 (zinc finger protein 207)
